Organism: Homo sapiens
Source: TransmiR v3, ChIP-seq

Level 1: binding at a predicted promoter (10):
hsa-mir-10401, hsa-mir-12136, hsa-mir-185, hsa-mir-3648-1, hsa-mir-4784, hsa-mir-4793, hsa-mir-6724-1, hsa-mir-6724-3, hsa-mir-6846, hsa-mir-7-3

Level 2: binding at a promoter supported by high-throughput data (6):
hsa-mir-30e, hsa-mir-6843, hsa-mir-5001, hsa-mir-4485, hsa-mir-30c-1, hsa-mir-591

Transcription factor: MTF1 (metal regulatory transcription factor 1)
